Disease: neurodevelopmental disorder with midbrain and hindbrain malformations
Species: Rattus norvegicus
Database: Rat Genome Database disease ontology annotations
Description: A syndromic intellectual disability characterized by mild microcephaly, midbrain-hindbrain malformations, decreased reflexes, impaired fine motor movements, and variable dysmorphic features that has material basis in homozygous mutation in the ARHGEF2 gene on chromosome 1q22.
Identifier: DOID:0080312
Synonyms: ARHGEF2-RELATED CONDITION; NEDMHM
Parent terms: is a autosomal recessive disease; is a syndromic intellectual disability; is a Nervous System Malformations
Evidence codes: ISO sequence orthology; ISS sequence or structural similarity

Genes annotated directly (1):
- Arhgef2 (Rho/Rac guanine nucleotide exchange factor 2): ISO from OMIM; ISO from ClinVar PMID:25741868; ISS from MouseDO
